# Senior-Loken syndrome 9

Organism: Danio rerio
Source: Alliance of Genome Resources disease annotations
Evidence codes: IEA electronic annotation

A Senior-Loken syndrome characterized by early-onset nephronophthisis and pigmentary retinopathy that has material basis in homozygous or compound heterozygous mutation in the TRAF3IP1 gene on chromosome 2q37.

Associated genes (1):
- ift54 (intraflagellar transport 54): implicated via orthology, IEA based on IFT54 (Hsa)

Identifier: DOID:0061283
Synonyms: SLSN9; TRAF3IP1-RELATED CONDITION; TRAF3IP1-RELATED DISORDERS
Parent terms: is a Senior-Loken syndrome
